# CD8 receptor binding

Organism: Rattus norvegicus
Source: Gene Ontology annotations
Aspect: molecular function
Evidence codes: IPI physical interaction; ISO sequence orthology

Binding to a CD8, a receptor found on the surface of thymocytes and cytotoxic and suppressor T-lymphocytes.

Genes annotated directly (1):
- Fyn (FYN proto-oncogene, Src family tyrosine kinase): enables, IPI with Cd8a PMID:1372996

Genes annotated directly: enables, ISO (4):
Pilra, RT1-CE16, Lck, RT1-M3-1

Identifier: GO:0042610
Parent terms: is a signaling receptor binding
